microRNA set: T-cell leukemia
Species: Mus musculus
Database: miEAA, MNDR mature

microRNAs (2):
- mmu-miR-106a-5p
- mmu-miR-20b-5p
